# sphingolipid delta-4 desaturase activity

Organism: Schizosaccharomyces pombe
Source: Gene Ontology annotations
Aspect: molecular function
Evidence codes: IBA biological aspect of ancestor; IDA direct assay; IEA electronic annotation; IGI genetic interaction

Catalysis of the reaction: an N-acylsphinganine + 2 Fe(II)-[cytochrome b5] + O2 + 2 H+ = an N-acylsphing-4-enine + 2 Fe(III)-[cytochrome b5] + 2 H2O.

Genes annotated directly (2):
- dsd1 (dihydroceramide delta-4 desaturase): enables, IDA PMID:12633877; IEA; IBA
- sur2 (sphingosine hydroxylase/sphingolipid delta-4 desaturase Sur2): enables, IGI with SGD:S000002705 PMID:22542487; IBA

Identifier: GO:0042284
Synonyms: delta-4 sphingolipid desaturase activity
Parent terms: is a oxidoreductase activity, acting on paired donors, with oxidation of a pair of donors resulting in the reduction of molecular oxygen to two molecules of water
